Organism: Arabidopsis thaliana
Source: Gene Ontology annotations
Aspect: molecular function
Evidence codes: EXP inferred from experiment; IEA electronic annotation

Genes annotated directly (1):
- AT4G08790 (Nitrilase/cyanide hydratase and apolipoprotein N-acyltransferase family protein): enables, EXP PMID:30692244; IEA

GO term: [acetyl-CoA carboxylase]-phosphatase activity
Catalysis of the reaction: [acetyl-CoA carboxylase]-phosphate + H2O = [acetyl-CoA carboxylase] + phosphate.
Identifier: GO:0050406
Parent terms: is a phosphoprotein phosphatase activity
